GO term: regulation of lymphocyte apoptotic process
Species: Macaca mulatta
Database: Gene Ontology annotations
Description: Any process that modulates the occurrence or rate of lymphocyte death by apoptotic process.
Identifier: GO:0070228
Parent terms: is a regulation of leukocyte apoptotic process
Regulates: regulates lymphocyte apoptotic process
Child terms with annotated genes: regulation of B cell apoptotic process (8); negative regulation of lymphocyte apoptotic process (15); positive regulation of lymphocyte apoptotic process (9); regulation of T cell apoptotic process (20)
Aspect: biological process
Evidence codes: IEA electronic annotation

Genes annotated directly (1):
- CD3G (CD3 gamma subunit of T-cell receptor complex): involved in, IEA

Further genes annotated to more specific terms (28):
ARG2, AURKB, BCL10, BMP4, CCL5, CD274, CD74, FADD, FNIP1, FOXP1, IDO1, IL10, IRS2, LGALS3, LOC100427967, LOC106993942, NOC2L, PERP, PIP, PRELID1, PRKCQ, PRKD2, PTCRA, RIPK3, ST3GAL1,
TP53, TSC22D3, ZC3H8
